calcium ion transmembrane transport via low voltage-gated calcium channel
Rattus norvegicus, Gene Ontology annotations

A process in which a calcium ion is transported from one side of a membrane to the other by means of a low voltage-gated calcium channel.

Identifier: GO:0090676
Parent terms: is a calcium ion transmembrane transport
Aspect: biological process
Evidence codes: IEA electronic annotation; ISO sequence orthology

Genes annotated directly (1):
- Wnt3a (Wnt family member 3A): involved in, IEA; ISO
